Organism: Gallus gallus
Source: miRDB v6.0
Method: targets predicted by MirTarget, scored from 50 to 100; a score above 80 is most likely real

Predicted targets, score 80 to 90 (51):
- ISCA1 (iron-sulfur cluster assembly 1)
- KBTBD8 (kelch repeat and BTB domain containing 8)
- POLH (DNA polymerase eta)
- OVALX (ovalbumin-related protein X (SERPINB14C))
- DUSP27 (dual specificity phosphatase 27 (putative))
- PHF21A (PHD finger protein 21A)
- ARIH2 (ariadne RBR E3 ubiquitin protein ligase 2)
- SMIM19 (small integral membrane protein 19)
- VSTM2A (V-set and transmembrane domain containing 2A)
- CDAN1 (codanin 1)
- GSPT2 (G1 to S phase transition 2)
- SLC27A4 (solute carrier family 27 member 4)
- THEMIS (thymocyte selection associated)
- INPP5F (inositol polyphosphate-5-phosphatase F)
- LOXL1 (lysyl oxidase like 1)
- GLRB (glycine receptor beta)
- GPR12 (G protein-coupled receptor 12)
- ING2 (inhibitor of growth family member 2)
- KLHL2 (kelch like family member 2)
- FRYL (FRY like transcription coactivator)
- GPR17 (G protein-coupled receptor 17)
- LYPD6 (LY6/PLAUR domain containing 6)
- KIAA1958 (KIAA1958)
- NRIP2 (nuclear receptor interacting protein 2)
- RAB11FIP3 (RAB11 family interacting protein 3)
- PHC3 (polyhomeotic homolog 3)
- PGAP1 (post-GPI attachment to proteins 1)
- CCSAP (centriole, cilia and spindle associated protein)
- RALGAPA1 (Ral GTPase activating protein catalytic alpha subunit 1)
- RSPO1 (R-spondin 1)
- TMEM213 (transmembrane protein 213)
- CMKLR1 (chemerin chemokine-like receptor 1)
- TSC22D1 (TSC22 domain family member 1)
- SMURF2 (SMAD specific E3 ubiquitin protein ligase 2)
- NIPAL2 (NIPA like domain containing 2)
- LOC423229 (cytosolic phospholipase A2 epsilon-like)
- GPR18 (G protein-coupled receptor 18)
- TERB1 (telomere repeat binding bouquet formation protein 1)
- ADARB2 (adenosine deaminase, RNA specific B2 (inactive))
- OSBP2 (oxysterol binding protein 2)
- ENAH (ENAH actin regulator)
- PCDH9 (protocadherin 9)
- TINAG (tubulointerstitial nephritis antigen)
- APBB2 (amyloid beta precursor protein binding family B member 2)
- CERT1 (ceramide transporter 1)
- PTS (6-pyruvoyltetrahydropterin synthase)
- FOXK1 (forkhead box K1)
- LSM14A (LSM14A, mRNA processing body assembly factor)
- RAB5B (RAB5B, member RAS oncogene family)
- LRRC1 (leucine rich repeat containing 1)
- INPP4A (inositol polyphosphate-4-phosphatase type I A)

Predicted targets, score 90 to 100 (26):
- ALCAM (activated leukocyte cell adhesion molecule)
- BBX (BBX, HMG-box containing)
- CACNB2 (calcium voltage-gated channel auxiliary subunit beta 2)
- CCNYL1 (cyclin Y like 1)
- COL1A2 (collagen type I alpha 2 chain)
- DLX5 (distal-less homeobox 5)
- FOXO3 (forkhead box O3)
- GATSL2 (GATS protein like 2)
- GCN1 (GCN1, eIF2 alpha kinase activator homolog)
- GNA14 (G protein subunit alpha 14)
- GUCY1A2 (guanylate cyclase 1 soluble subunit alpha 2)
- IL1R2 (interleukin 1 receptor type 2)
- KCNA6 (potassium voltage-gated channel subfamily A member 6)
- LOC771657 (hepatocyte cell adhesion molecule-like)
- METRNL (meteorin, glial cell differentiation regulator-like)
- METTL22 (methyltransferase like 22)
- NDUFAF7 (NADH:ubiquinone oxidoreductase complex assembly factor 7)
- PLXNA4 (plexin A4)
- PRKCI (protein kinase C iota)
- SCAF8 (SR-related CTD associated factor 8)
- SEZ6L (seizure related 6 homolog like)
- SLC38A2 (solute carrier family 38 member 2)
- SLC4A10 (solute carrier family 4 member 10)
- SVBP (small vasohibin binding protein)
- TTC39C (tetratricopeptide repeat domain 39C)
- UBN1 (ubinuclein 1)

Transcript models since retired from RefSeq, score 80 or more (53):
XM_004938282, XM_015277780, XM_004938488, XM_015278750, XM_015286014, XM_004948138, XM_004937046, XM_004938482, XM_015298029, XM_015285499, XM_015281918, XM_015279011, XM_015298298, XM_015287762, XM_004935336, XM_015284906, XM_015298297, XM_015285501, XM_004939384, XM_015289870, XM_004941383, XM_004948137, XM_015275303, XM_015285500, XM_015286013,
XM_414420, XM_015294706, XM_415450, XM_015298031, XM_015277773, XM_015278541, XM_015287620, XM_015282175, XM_015278545, XM_015289467, XM_004938480, XM_015291663, XM_004947757, XM_015280698, XM_015281331, XM_004948141, XM_004938489, XM_015284905, XM_015281327, XM_015297371, XM_015289871, XM_004947756, XM_015287619, XM_015285300, XM_015291206,
XM_015284831, XM_015278542, XM_015291213

microRNA: gga-miR-6675-3p
